GO term: Golgi calcium ion homeostasis
Species: Drosophila melanogaster
Database: Gene Ontology annotations
Description: Any process involved in the maintenance of an internal steady state of calcium ions within the Golgi apparatus of a cell or between the Golgi and its surroundings.
Identifier: GO:0032468
Synonyms: calcium ion homeostasis in Golgi; Golgi calcium ion concentration regulation; regulation of calcium ion concentration in Golgi; regulation of Golgi calcium ion concentration
Parent terms: is a intracellular calcium ion homeostasis
Aspect: biological process
Evidence codes: IBA biological aspect of ancestor

Genes annotated directly (1):
- CG42542 (uncharacterized protein): involved in, IBA
